GO term: negative regulation of cardiac myofibril assembly
Species: Homo sapiens
Database: Gene Ontology annotations
Description: Any process that stops, prevents or reduces the frequency, rate or extent of cardiac myofibril assembly.
Identifier: GO:1905305
Synonyms: down regulation of cardiac myofibril assembly; down regulation of cardiac myofibril development; down regulation of cardiac myofibril morphogenesis; down-regulation of cardiac myofibril assembly; down-regulation of cardiac myofibril development; down-regulation of cardiac myofibril morphogenesis
Parent terms: is a negative regulation of cytoskeleton organization; is a negative regulation of organelle assembly; is a negative regulation of supramolecular fiber organization; is a regulation of cardiac myofibril assembly; is a negative regulation of cardiac muscle cell differentiation
Regulates: negatively regulates cardiac myofibril assembly
Aspect: biological process
Evidence codes: IEA electronic annotation; ISS sequence or structural similarity

Genes annotated directly (1):
- SMAD4 (SMAD family member 4): involved in, ISS; IEA
